Organism: Homo sapiens
Source: ChEA3 tissue library, osteoblast
Content: genes co-expressed with the factor in samples of this tissue

Co-expressed genes (300):
PTPN7, HNRNPA1P54, TOGARAM2, MYO15A, SLFN12L, NOPCHAP1, MYLK3, OLA1P3, SLC14A2, MCF2L2, ZNF383, CFAP221, IYD, IKZF3, KIR3DX1, SCIMP, KLRD1, NUGGC, WDPCP, NIBAN3, ATXN3, SSTR2, OPHN1, RPAP2, ZNF26,
LIN28A, NPFFR1, CCDC122, RP11-169L17.3, TNFRSF9, ZBTB8B, FAM228B, C12orf60, SLC27A5, IGHVII-20-3, MGAT4C, REDIC1, PPP5D1P, CYP4F8, HLA-DQA1, MACC1, FRK, ZNF382, CFAP107, FAM221A, EPPIN, ASB3, CCDC125, RP11-10O17.1, ORC4,
MOGAT3, SAG, SPN, MIPOL1, KIAA2012, SLC35E3, CHRNA7, SIDT1, AGBL1, SACK1F, GRAMD4P3, RP11-308D16.2, VWA5B1, RP11-153M7.3, REL, SLC24A4, ZNF554, KIAA1328, MUC5B, DPY19L2P2, HTN3, RPS6KA5, GLIPR1L2, RP11-111M22.2, CA5A,
OPRD1, STK33, LY9, KPNA5, AL023806.1, NOS1, SLC16A10, SLC11A1, RP11-307A17.2, HP, TMEM212, NWD1, ATP10B, CFAP92, AP005901.1, CFAP54, TMEM182, ZNF774, ABHD12B, CCDC30, RPL21P122, CYP3A5, KLHL6, ZC3H11D, UNC80,
RP11-153I24.5, SRGAP3, CYP1A2, HCAR1, MROH7, AL049794.1, GALR1, ATP9B, RDH16, CYSLTR1, HELB, SH2D3A, HAMP, LINC02898, AC073065.3, FCAR, CFAP74, RNFT2, POU2AF1, NCKAP1L, PCDHA4, GAB2, GADL1, RP11-188P8.3, SULT1B1,
ZNF713, LRTOMT, RP11-719K4.7, FAM135B, LYPD5, GFI1B, MRPS17P1, ZC3H12D, ADGRD2, FAM241A, TMPRSS4, PGPEP1, PYHIN1, CCR4, RP5-1000K24.2, LST1, KCNJ5, ADIPOQ, LRRC74B, XKR4, AP4S1, GUSBP3, MTO1, LAIR1, PLEKHD1,
C4orf36, A2ML1, PLIN5, HERC2P5, RP1-76C18.1, CNDP1, ZNF665, HYKK, YWHAQP5, RASEF, IL12RB1, ADGRV1, ADGRF1, SLC9A4, ZIK1P1, BTNL9, HBG2, KRT18P1, CACNG8, ASTN2, ZKSCAN3, CABP4, TMEM266, RP11-221H10.1, RNF125,
SLC3A1, CRX, RP4-701O16.5, MEFV, PCBD2, GNRHR2, HERC2P8, ACOXL, LRRC69, ACBD7, ZNF556, ZNF19, SYTL1, AKR1B15, PRDM7, RP11-398A8.1, MYH7B, LRRC57, KLB, DCDC1, SLC28A2, TPH2, MTRFR, SLC25A45, ALOX12P2,
RP11-536C10.3, MORN3, SV2B, TRAK2, TCF23, CEACAM22P, NANOG, MTURN, GBP4, IGSF6, PDE6A, USHBP1, STUM, IGHVII-30-43, CDH7, FSIP2, FCRL2, GRIN2B, KLC3, ZNF483, ZNF850, EPB41L4A, DNAAF1, CFAP97D1, TCEANC2,
MPIG6B, LCK, ACKR2, AL596220.1, AL353898.1, CYB5R5, TMEM105, E2F3P2, PCDH11Y, TRIM72, TMPRSS3, CFAP251, ANKLE1, UPB1, ZNF766, ATP1A4, PIGR, USP49, CTC-281F24.3, TTC6, MORC4, CATSPERG, NCMAP, MTFMT, RP11-483E23.2,
NECTIN4-AS1, RAB11FIP4, C15orf40, RASGRP3, DOCK8, RP11-2I17.1, IL40, PRSS27, REXO1L1P, SLC44A3-AS1, RP11-526A4.1, CYP4B1, AL645728.1, HTN1, ATCAY, CTC-539A10.7, CASP16P, RP11-814E24.1, STRC, HNRNPA1P40, SLC36A2, ITK, KIF6, L2HGDH, RASSF6,
HBM, SYNJ2BP, TVP23A, EIF4E1B, VAV1, SLC4A5, SVOP, GSG1L, NPAP1, AL354828.2, CTB-134H23.3, ELOCP33, MTCO1P4, RP11-399F4.1, RP4-717M23.2, DUX4L19, LILRA2, ZNF445, C4BPB, FBXW4, C2CD3, GYG2P1, ITGAL, CALB1, APOBEC3A

Transcription factor: ZNF891 (zinc finger protein 891)
